# histone H3K18 ubiquitin ligase activity

Organism: Macaca mulatta
Source: Gene Ontology annotations
Aspect: molecular function
Evidence codes: IEA electronic annotation

Catalysis of the transfer of a ubiquitin molecule to histone 3 at the lysine-18 residue.

Genes annotated directly (1):
- UHRF1 (ubiquitin like with PHD and ring finger domains 1): enables, IEA

Identifier: GO:0140248
Parent terms: is a histone H3 ubiquitin ligase activity
